Multipotent stem cell, Adventitia
Homo sapiens, CellMarker 2.0

Cell Ontology: CL:0000048
Papers: Vascular wall-resident CD44+ multipotent stem cells give rise to pericytes and smooth muscle cells and contribute to new vessel maturation. PloS one 2011 (PMID 21637782)
Tissue: Adventitia
Condition: normal

Marker genes (5):
- CD44 (CD44 molecule (IN blood group)): experiment (PMID 21637782)
- THY1 (Thy-1 cell surface antigen): reported as CD90; experiment (PMID 21637782)
- PTPRC (protein tyrosine phosphatase receptor type C): reported as CD45; experiment (PMID 21637782)
- NT5E (5'-nucleotidase ecto): reported as CD73; experiment (PMID 21637782)
- CD34 (CD34 molecule): experiment (PMID 21637782)
